Relations of Homo sapiens RASGRP2 in MSigDB transcription factor motif sets, through Pathway Commons

RASGRP2 has its expression controlled by ESRRA; GTF3A; HNF4A; HSF1; HSF2; ITGAL; KAT2B; MAZ; MEF2A; MYC; NF1; PAX4; PAX5; RXRB; SF1; SP1; SP3; TCF3; TEAD1; TFCP2; YY1.